Organism: Homo sapiens
Source: Alliance of Genome Resources disease annotations
Evidence codes: IAGP association of genotype and phenotype; IEA electronic annotation; IEP expression pattern

Associated genes (2):
- KLF1 (KLF transcription factor 1): marker, IEP PMID:22965552
- RPS14 (ribosomal protein S14): implicated via orthology, IEA based on rps14 (Dre) | implicated, IAGP

Disease: chromosome 5q deletion syndrome
A chromosomal deletion syndrome characterized by severe macrocytic anemia erythroid hypoplasia in the bone marrow, hypolobated micromegakaryocytes and that has material basis in somatic deletion of 1 allele of the RPS14, MIR145, MIR146A and/or DDX41 genes on chromosome 5q.
Identifier: DOID:0090016
Synonyms: 5q deletion syndrome; 5q- syndrome; 5q- syndrome, refractory macrocytic anemia due to 5q deletion; MYELODYSPLASTIC SYNDROME ASSOCIATED WITH ISOLATED DEL(5Q); myelodysplastic syndrome associated with isolated del(5q) chromosome abnormality
Parent terms: is a chromosomal deletion syndrome; is a macrocytic anemia
